Gene set: TE10
Species: Homo sapiens
Database: Harmonizome dataset CCLE Cell Line Gene Mutation Profiles
Description: A immortal human esophagus-derived cell line cell that has the characteristics: Human cell line derived from esophageal cancer. Highly differentiated squamous cell carcinoma. TKG0261(Deposited from Tohoku Univ.). (Cell Line Ontology, CLO_0051372)
Set type: cell line
Association: gene-cell line associations by mutation of gene in cell line
Measurement: gene mutation by hybrid capture sequencing

Genes (86):
HNF1A, TRIM28, MYLK, MECOM, PDE4DIP, DAPK1, NR1H2, LTK, VEGFC, TIE1, CTBP2, AKAP9, SPTAN1, MAP3K1, EIF4G1, CYLD, ITPR2, AURKC, PPP3R1, TLN1, PRKDC, CLTCL1, CNBP, TRPS1, PAX3,
NCAM1, CREBBP, PRKAR1B, NPR2, CREB3L2, RECQL4, BIRC6, EPHA7, TP53, NUP153, ZBTB16, CEP43, AKAP6, FMN2, BRDT, PIK3C2A, ATRX, IRS1, ALPK1, GUCY2C, CACNB2, NEK8, NPR1, KLK7, EPHA6,
PDK4, CHRNA5, FN1, UBE3B, ADGRG4, ARHGEF10, PINK1, FOXP1, EIF4A2, AKAP12, GRIA3, MCM3AP-AS1, KAT6B, TTN, VRK3, NPAP1, EP300, RASA1, MAP2K1, WRN, MAP3K14, NUP210, MCM4, ILK, INSRR,
INHBA, PREX2, OBSCN, NUAK1, ADAM28, RPTOR, ADCK1, NCOA1, TG, TLK1, PRDM16
